Organism: Mus musculus
Source: miEAA, miRWalk GO mature

microRNAs (5):
- mmu-miR-122-5p
- mmu-miR-124-3p
- mmu-miR-155-5p
- mmu-miR-26a-5p
- mmu-miR-451a

microRNA set: GO0033198 response to atp
